Organism: Homo sapiens
Source: Harmonizome dataset DisGeNET Gene-Disease Associations
Set type: disease
Association: gene-disease associations curated from genetic association studies
Measurement: genetic association by data aggregation from genome-wide association and other genetic association studies

Genes (69):
- ANTXR2 (ANTXR cell adhesion molecule 2)
- APC (APC regulator of Wnt signaling pathway)
- BANF1 (barrier to autointegration nuclear assembly factor 1)
- CDC45 (cell division cycle 45)
- CDC6 (cell division cycle 6)
- CDT1 (chromatin licensing and DNA replication factor 1)
- CEP120 (centrosomal protein 120)
- CHD7 (chromodomain helicase DNA binding protein 7)
- CHRM3 (cholinergic receptor muscarinic 3)
- CLCN7 (Cl-/H+ antiporter 7)
- COG1 (component of oligomeric golgi complex 1)
- DACT1 (dishevelled binding antagonist of beta catenin 1)
- DDRGK1 (DDRGK domain containing 1)
- DHCR7 (7-dehydrocholesterol reductase)
- DMRT2 (doublesex and mab-3 related transcription factor 2)
- DONSON (DNA replication fork stabilization factor DONSON)
- DYNC2H1 (dynein cytoplasmic 2 heavy chain 1)
- DYNC2I1 (dynein 2 intermediate chain 1)
- DYNC2I2 (dynein 2 intermediate chain 2)
- DYNC2LI1 (dynein cytoplasmic 2 light intermediate chain 1)
- FERMT1 (FERM domain containing kindlin 1)
- FGFR2 (fibroblast growth factor receptor 2)
- FGFR3 (fibroblast growth factor receptor 3)
- FLNA (filamin A)
- FLNB (filamin B)
- GDF3 (growth differentiation factor 3)
- GDF6 (growth differentiation factor 6)
- GLE1 (GLE1 RNA export mediator)
- GMNN (geminin DNA replication inhibitor)
- GPC3 (glypican 3)
- GPC4 (glypican 4)
- GPX4 (glutathione peroxidase 4)
- HAAO (3-hydroxyanthranilate 3,4-dioxygenase)
- HOXD13 (homeobox D13)
- HSPG2 (heparan sulfate proteoglycan 2)
- IDUA (alpha-L-iduronidase)
- IFT140 (intraflagellar transport 140)
- IFT172 (intraflagellar transport 172)
- IFT80 (intraflagellar transport 80)
- IRF6 (interferon regulatory factor 6)
- JAG1 (jagged canonical Notch ligand 1)
- LRP4 (LDL receptor related protein 4)
- LRP5 (LDL receptor related protein 5)
- MBTPS2 (membrane bound transcription factor peptidase, site 2)
- MEOX1 (mesenchyme homeobox 1)
- MYF5 (myogenic factor 5)
- OCRL (OCRL inositol polyphosphate-5-phosphatase)
- ORC1 (origin recognition complex subunit 1)
- ORC4 (origin recognition complex subunit 4)
- ORC6 (origin recognition complex subunit 6)
- P4HB (prolyl 4-hydroxylase subunit beta)
- PCYT1A (phosphate cytidylyltransferase 1A, choline)
- PTCH1 (patched 1)
- PTCH2 (patched 2)
- RUNX2 (RUNX family transcription factor 2)
- SALL1 (spalt like transcription factor 1)
- SEC24D (SEC24 homolog D, COPII component)
- SEMA3E (semaphorin 3E)
- SLC26A2 (solute carrier family 26 member 2)
- SMAD4 (SMAD family member 4)
- SNX10 (sorting nexin 10)
- SON (SON DNA and RNA binding protein)
- SOST (sclerostin)
- TBX5 (T-box transcription factor 5)
- TCIRG1 (T cell immune regulator 1, ATPase H+ transporting V0 subunit a3)
- TNFSF11 (TNF superfamily member 11)
- TRPV4 (transient receptor potential cation channel subfamily V member 4)
- TTC21B (tetratricopeptide repeat domain 21B)
- WDR19 (WD repeat domain 19)

Gene set: Abnormality Of The Ribs
An anomaly of the rib. (Human Phenotype Ontology, HP_0000772)
Link: https://www.disgenet.org/browser/0/1/0/C1842083
